Organism: Xenopus laevis
Source: Gene Ontology annotations
Aspect: biological process
Evidence codes: IEA electronic annotation

Genes annotated directly: acts upstream of or within, IEA (7):
- adra1a.L (adrenoceptor alpha 1A L homeolog)
- adra1a.S (adrenoceptor alpha 1A S homeolog)
- adra1b.S (adrenoceptor alpha 1B S homeolog)
- tnnt1.S (troponin T1, slow skeletal type S homeolog)
- tnnt2.L (troponin T2, cardiac type L homeolog)
- tnnt3.L (troponin T3, fast skeletal type L homeolog)
- tnnt3.S (troponin T3, fast skeletal type S homeolog)

Further genes annotated to more specific terms (6):
- adra2c.L (adrenoceptor alpha 2C L homeolog)
- adrb2.L (adrenoceptor beta 2 L homeolog)
- adrb2.S (adrenoceptor beta 2 S homeolog)
- chrm3.L (cholinergic receptor, muscarinic 3 L homeolog)
- nmu.L (neuromedin U L homeolog)
- nmu.S (neuromedin U S homeolog)

GO term: regulation of muscle contraction
Any process that modulates the frequency, rate or extent of muscle contraction.
Identifier: GO:0006937
Parent terms: is a regulation of muscle system process
Regulates: regulates muscle contraction
Child terms with annotated genes: regulation of smooth muscle contraction (6); regulation of striated muscle contraction (3); positive regulation of muscle contraction (1)
